Organism: Homo sapiens
Source: Harmonizome dataset GO Molecular Function Annotations
Set type: molecular function
Association: gene-molecular function associations from curated gene annotations
Measurement: association by literature curation

Genes (11):
ARHGDIA, ARHGDIB, GPSM3, ARHGDIG, GDI1, SH3BP4, GPSM1, ITGB1BP1, GDI2, RGS14, RANBP1

Gene set: gdp-dissociation inhibitor activity
Prevents the dissociation of GDP from a GTPase, thereby preventing GTP from binding. (Gene Ontology, GO_0005092)
Link: http://amigo.geneontology.org/amigo/term/GO:0005092
